Organism: Schizosaccharomyces pombe
Source: PomBase single-locus phenotype annotations

Genes whose perturbation gives this phenotype (3):
- mlo3 (RNA-binding protein Mlo3): mlo3-KA (amino_acid_mutation, Not assayed or wild type, Western blot assay) PMID:21436456
- set10 (ribosomal lysine methyltransferase Set10): set10delta (deletion, gel electrophoresis) PMID:18292091
- set5 (histone lysine methyltransferase Set5): set5delta (deletion, gel electrophoresis) PMID:18292091

Phenotype: abolished protein lysine methylation during vegetative growth
A cellular process phenotype observed in the vegetative growth phase of the life cycle in which the methylation of one or more lysine residues in specific proteins, or at specific protein sites, does not occur.
Identifier: FYPO:0004488
Synonyms: abolished peptidyl-lysine methylation during vegetative growth; protein lysine methylation abolished during vegetative growth; protein lysine methylation absent during vegetative growth
Parent terms: is a abolished protein modification during vegetative growth; is a abnormal protein acetylation during vegetative growth
